Abruzzo-Erickson syndrome
Mus musculus, Alliance of Genome Resources disease annotations

A syndrome characterized by cleft palate, coloboma, hypospadias, deafness, short stature, and radial synostosis that has material basis in hemizygous mutation in the TBX22 gene on chromosome Xq21.1.

Identifier: DOID:0111826
Synonyms: ABERS; Charge-Like Syndrome, X-Linked; cleft palate-coloboma-deafness syndrome
Parent terms: is a X-linked monogenic disease; is a syndrome; is a Conductive Hearing Loss; is a Maxillofacial Abnormalities; is a Congenital Limb Deformities
Evidence codes: IEA electronic annotation

Associated genes (1):
- Tbx22 (T-box 22): implicated via orthology, IEA based on TBX22 (Hsa)
